Organism: Macaca mulatta
Source: Gene Ontology annotations
Aspect: biological process
Evidence codes: IBA biological aspect of ancestor; IEA electronic annotation

Genes annotated directly (4):
- CLN6 (CLN6 transmembrane ER protein): involved in, IEA
- GNS (glucosamine (N-acetyl)-6-sulfatase): involved in, IEA
- HEXA (hexosaminidase subunit alpha): involved in, IEA; IBA
- HEXB (hexosaminidase subunit beta): involved in, IBA; IEA

Further genes annotated to more specific terms (48):
B3GALT6, HS3ST2, CEMIP2, HYAL3, TGDS, ITIH2, CEMIP, ITIH3, STAB2, HAS1, LYG2, LYG1, LOC114673061, HAS3, HYAL1, SGSH, HS3ST3A1, UGDH, ITIH5, PGLYRP3, SLC9A1, PGLYRP4, ITIH4, HS3ST1, ITIH1,
B4GALT7, TNFAIP6, ABCC5, HYAL2, EXT1, UXS1, PXYLP1, HMMR, PGLYRP2, TGFB1, B3GAT3, HYAL4, SPAM1, ITIH6, PGLYRP1, A0A1D5RJU6, IDS, HAS2, IL1B, GUSBA, EXT2, LYVE1, CD44

GO term: glycosaminoglycan metabolic process
The chemical reactions and pathways involving glycosaminoglycans, any of a group of linear polysaccharides composed of repeating disaccharide units.
Identifier: GO:0030203
Synonyms: glycosaminoglycan metabolism
Parent terms: is a aminoglycan metabolic process
Child terms with annotated genes: peptidoglycan metabolic process (6); glycosaminoglycan biosynthetic process (19); glycosaminoglycan catabolic process (25); hyaluronan metabolic process (29)
